Gene set: Endothelial Cell Dysfunction in Progressive Diabetic Nephropathy
Species: Homo sapiens
Database: Enrichr library Elsevier Pathway Collection
Set type: genes taking part in a curated pathway
Resource: http://www.transgene.ru/disease-pathways/

Genes (26):
EDN1, FLT1, FLT4, FOS, GRB2, HIF1A, JAK1, JAK2, JUN, KDR, MAP2K1, MAP2K2, MAPK1, MAPK3, MYC, SHC1, SMAD2, SMAD3, SMAD4, SOS1, SRC, STAT3, TGFB1, TGFBR1, TGFBR2,
VEGFA
